Disease: mitochondrial DNA depletion syndrome 17
Species: Danio rerio
Database: Alliance of Genome Resources disease annotations
Description: A mitochondrial DNA depletion syndrome characterized by childhood onset of encephalopathy, stroke-like episodes, lactic acidosis, hypocitrullinemia, and multiple mitochondrial oxidative phosphorylation deficiencies that has material basis in homozygous mutation in the MRM2 gene on chromosome 7p22.3. Phenotype is similar to MELAS syndrome.
Identifier: DOID:0070448
Synonyms: MRM2-related condition; MTDPS17
Parent terms: is a autosomal recessive disease; is a mitochondrial DNA depletion syndrome
Evidence codes: IEA electronic annotation

Associated genes (1):
- mrm2 (mitochondrial rRNA methyltransferase 2): implicated via orthology, IEA based on MRM2 (Hsa)
